Organism: Homo sapiens
Source: Enrichr library Rummagene signatures
Set type: gene sets mined from supplementary tables of open-access papers
Resource: https://rummagene.com/

Labelled up (19):
DSCAML1, IRX3, CES3, LECT2, TGM1, CNNM1, NDP, CLDN14, MRS2, PLA2G1B, HSD17B1, DUOXA2, PCDH15, FAM234A, DNAJB12, MRGPRX3, ZMAT5, MRGPRX2, TPD52L1

Set: PMC5354678-oncotarget-08-10531-s007.xlsx-Chea Up PIK3Ca Altered T Test s-Unnamed 8
Study: PMC5354678
